# retinol transport

Organism: Canis lupus familiaris
Source: Gene Ontology annotations
Aspect: biological process
Evidence codes: IBA biological aspect of ancestor; IEA electronic annotation

The directed movement of retinol into, out of or within a cell, or between cells, by means of some agent such as a transporter or pore. Retinol is vitamin A1, 2,6,6-trimethyl-1-(9'-hydroxy-3',7'-dimethylnona-1',3',5',7'-tetraenyl)cyclohex-1-ene, one of the three components that makes up vitamin A.

Genes annotated directly (3):
- LOC102151424: involved in, IBA
- RBP4 (retinol binding protein 4): involved in, IEA
- STRA6 (signaling receptor and transporter of retinol STRA6): involved in, IBA; IEA

Identifier: GO:0034633
Synonyms: vitamin A1 transport
Parent terms: is a organic hydroxy compound transport; is a terpenoid transport
